# GO0015280 ligand gated sodium channel activity

Organism: Homo sapiens
Source: miEAA, miRWalk GO mature

microRNAs (3):
hsa-let-7b-5p, hsa-miR-296-3p, hsa-miR-335-5p
